Organism: Rattus norvegicus
Source: miEAA, GO Annotations indirect mature

microRNAs (4):
- rno-miR-29b-3p
- rno-miR-20a-5p
- rno-miR-17-5p
- rno-miR-30a-5p

microRNA set: protein transport (GO:0015031)
